Organism: Rattus norvegicus
Source: Rat Genome Database, Mammalian Phenotype annotations

Genes whose perturbation gives this phenotype (1):
- Wwox (WW domain-containing oxidoreductase): PMID:18676360

Phenotype: decreased Sertoli cell number
decreased number of the supporting cells of the seminiferous tubules that create the blood-testes barrier and enable spermatogenesis
Identifier: MP:0005250
Synonyms: decreased sertoli cell number; reduced Sertoli cell number; reduced sertoli cell number
Parent terms: is a abnormal Sertoli cell morphology
